Organism: Homo sapiens
Source: Harmonizome dataset GO Biological Process Annotations 2023
Set type: biological process
Association: gene-biological process associations from curated gene annotations
Measurement: association by literature curation

Genes (61):
ABCA1, ABCA5, ABCG1, ANGPTL3, APOA1, APOA2, APOA4, APOB, APOE, APOF, APOL2, ARV1, CEL, CES1, CETP, CH25H, CLN6, CLN8, CYP11A1, CYP11B1, CYP11B2, CYP19A1, CYP1B1, CYP21A2, CYP26A1,
CYP26B1, CYP26C1, CYP27A1, CYP39A1, CYP46A1, CYP4V2, CYP51A1, CYP7A1, CYP7B1, CYP8B1, FAXDC2, FDX1, GBA1, GBA2, GLB1, HMGCR, IL4, LCAT, LDLRAP1, MSMO1, NR0B2, NSDHL, OSBPL1A, OSBPL5, PIP4P1,
PMVK, PPARD, PRKAG2, SH2D2A, SOAT1, SOAT2, SQLE, STARD3, SULT2A1, SULT2B1, TSKU

Gene set: sterol metabolic process
The chemical reactions and pathways involving sterols, steroids with one or more hydroxyl groups and a hydrocarbon side-chain in the molecule. (Gene Ontology, GO_0016125)
Link: http://amigo.geneontology.org/amigo/term/GO_0016125
